SOX9 (SRY-box transcription factor 9)
Homo sapiens, ChEA3 tissue library, heart

Content: genes co-expressed with the factor in samples of this tissue

Co-expressed genes (300):
RPS6KA2, CORO2B, EPHX1, OAF, COPS8, CAVIN3, ADCY3, KCNIP3, GGT5, CSF1, ZBTB7A, NID1, TBC1D22A, TGFBR2, LYSMD2, PID1, XPNPEP2, TRADD, NPTX2, BLOC1S3, GAS1, SRPX, SNED1, OSR2, CHST1,
FAM120A, FBXL8, CALHM2, EBF3, TRIM38, C7, NUMBL, B3GNT9, SERPINF1, JADE2, EPS8, TNFRSF1A, ACVRL1, TXNDC11, TWIST2, AGFG2, RAB22A, PML, SIX2, AOX1, TMEM43, CNRIP1, CHURC1, KLC1, SLC41A2,
PLPP1, COL6A3, AHR, IL17RC, PPL, SPON2, PDGFRB, GHDC, DAZAP2, SYVN1, TBC1D16, SH3D19, GOSR2, C2CD2L, DPYSL2, ANKRD35, COL6A2, SPRY1, MBD2, PDE4A, INMT, RNF135, TRIM8, IL1R1, LATS2,
ST6GALNAC4, H6PD, FAM20C, SKI, RIN3, ARNT, SHISA3, MPV17, DHX58, CTU1, EHD2, NACC2, MMP19, VILL, OSBPL5, CAMKK2, LGALS3, MAN1A1, CYTH3, CTSL, ZFP36L2, ANGPTL1, CDC42EP5, PHETA2, MYO1C,
UBN1, COL6A1, SELENOM, TMBIM4, CHI3L1, ADAM15, CST3, SLC25A32, ANKRD13B, CHST2, EPAS1, SMARCD2, VPS26B, STOML1, SLC49A3, SHROOM1, SLC2A9, ZNF771, ANKRD54, JAM3, H2AJ, TOLLIP, ALKBH3, JAK1, TYSND1,
TANK, PPM1M, ZDHHC1, SLC45A1, MDFIC, EMILIN1, USP40, GNA11, TMCO4, LRP11, SNX17, CCDC61, MBTPS1, MAP3K3, EVI5L, NFIC, TWF2, WHAMM, INPP5K, RMC1, ALG12, LTC4S, MELTF, IMP4, ARID5B,
VTI1B, ARMCX1, CPOX, C3, IRAK4, SERPINA3, WDR45, ZHX3, CHI3L2, AC145212.2, HR, COL5A3, ITM2B, PPP6R2, ABHD15, PLEKHM1, ATOH8, PDCD7, ABCF2, CC2D1B, TEP1, STAT6, CASTOR1, RNF11, TBC1D10A,
ADAMTSL5, LMNA, ATG13, RAB2A, CTBS, TFB2M, CTSF, ACO1, KDSR, CREB3, IL13RA2, NADK, PCDHGA12, RP11-2C24.9, HFE, TMEM165, SVEP1, GLT8D2, MVP, CYGB, UBE2F, SHFL, GATA2, PLCD1, MAN2B2,
CPQ, PHLDB1, IPO13, SCARB2, GPC1, GDF5, TATDN2, SAYSD1, SLC38A10, HGF, EML3, TOR1AIP1, CTSO, RNF13, SNX18, BECN1, ANXA11, TMEM179B, GCLM, KLHL36, SCFD2, KCNS2, PPIL2, FOXO3, AP2A1,
TXNDC15, IFNAR1, STEAP1, TAPBP, HSD17B12, RTEL1, SEC22C, MAN2B1, SIDT2, MRPS10, IFT46, SRPX2, GLTP, STK17B, CCND3, EBF1, DCUN1D3, GOLGA1, CYSTM1, FAM219A, TBC1D9B, SH2B3, MFGE8, AIFM2, PNPO,
SNAP29, LPIN3, TTC38, TRPS1, C6orf89, DCTN4, GXYLT2, RTF2, PCDHB7, TMEM175, ZBTB47, PIP5K1C, ELF1, POU6F1, TIMP1, MON1A, SLC66A1LP, POLR2M, PPP1R12C, RNFT1, COPS2, PPP1R3D, GOLGA2, PHF2, SLC66A3,
DOCK6, JMJD6, BAIAP2, SEPTIN4, FRMD8, MTDH, CNR1, FBXL3, CDKN2C, TMEM230, PDE7B, TIMM44, TNS2, ASL, JOSD2, ELL, FXR2, PC, RNASEL, TMEM185B, MAP2K3, LRP3, RELA, ERCC5, SPTBN4
